Gene list: regulation of GTPase activity (GO:0043087)
Species: Drosophila melanogaster
Database: FlyEnrichr library GO Biological Process 2018
Set type: genes annotated to a Gene Ontology biological process

Genes (74):
vap, pbl, C3G, garz, Orc6, Als2, Sec23, CG12241, CG4041, Rlip, CG42795, Git, drongo, Sec13, ArfGAP1, Crk, Tbc1d8-9, Tbc1d22, conu, wkd, CG7742, RhoGAP92B, sif, CG16896, CG9135,
Rab3-GAP, RN-tre, RanGAP, strat, TBC1D23, RhoGAP18B, vimar, Rich, RhoGAP16F, RhoGAP15B, CG8243, CenG1A, Ocrl, GAPsec, Asap, Evi5, Dhit, plx, PlexA, TBC1D16, sky, Tbc1d15-17, brun, CG17883, GAPcenA,
PDZ-GEF, gig, CG1116, RhoGAP19D, RhoGAP102A, RhoGAP5A, Ccz1, tbc, Pax, CenB1A, Tsc1, CG1695, Rab3GAP1, SIDL, ArfGAP3, PlexB, TBC1d7, TBC1D5, RhoGAP93B, Mon1, Tbcd, RtGEF, CG8155, CG5916
